Organism: Canis lupus familiaris
Source: Gene Ontology annotations
Aspect: biological process
Evidence codes: IBA biological aspect of ancestor; IDA direct assay; IEA electronic annotation

Genes annotated directly (4):
- LOC102151402 (sulfotransferase 6B1-like): involved in, IBA
- SULT1B1 (sulfotransferase family 1B member 1): involved in, IDA PMID:11368519; IBA; IEA
- SULT1C2 (sulfotransferase family 1C member 2): involved in, IEA
- SULT6B1 (sulfotransferase family 6B member 1): involved in, IBA

Genes annotated directly: involved in, IBA; IEA (7):
LOC612537 SULT1A1 SULT1C3 SULT1C4 SULT1D1 SULT1E1 SULT2B1

GO term: sulfation
The addition of a sulfate group to a molecule.
Identifier: GO:0051923
Synonyms: sulfonation; sulfur addition; sulphation; sulphur addition
Parent terms: is a sulfur compound metabolic process
